Rana cascadae: curated Gene Ontology annotations
Source: UniProt-GOA
Evidence codes: EXP inferred from experiment

extracellular region (cellular component, GO:0005576)
- P0DTM3 (Temporin-1CSd): located in, EXP PMID:17451843
- P0DTM0 (Temporin-1CSa): located in, EXP PMID:17451843
- P0DTL9 (Brevinin-1CSa): located in, EXP PMID:17451843
- P0DTM2 (Temporin-1CSc): located in, EXP PMID:17451843
- P0DTM1 (Temporin-1CSb): located in, EXP PMID:17451843
- V9GZ92 (Ranatuerin-2CSa): located in, EXP PMID:17451843
